Postoperative Nausea and Vomiting
Homo sapiens, Harmonizome dataset CTD Gene-Disease Associations

Emesis and queasiness occurring after anesthesia. (Experimental Factor Ontology, EFO_0004888)

Link: http://ctdbase.org/detail.go?type=disease&acc=MESH:D020250
Set type: disease
Association: gene-disease associations by manual literature curation
Measurement: association by literature curation

Genes (33):
SLC22A2, HTR3A, TNF, FOS, OPRM1, JUN, REN, IL1B, CYP3A4, MAPK1, IL6, OPRK1, GABRG2, CALCA, CASP3, NOS2, CXCL1, MAPK3, SULT1A1, GABRA4, CACNA1I, GRIN2A, POMC, GABBR1, GABRB1,
GABRA1, BAX, NGF, AVP, ICAM1, ABCB1, GABRB3, CASP9
